endoplasmic reticulum tubular network
Arabidopsis thaliana, Gene Ontology annotations

A subcompartment of the endoplasmic reticulum consisting of tubules having membranes with high curvature in cross-section.

Identifier: GO:0071782
Synonyms: ER tubular network
Parent terms: is a endoplasmic reticulum subcompartment
Child terms with annotated genes: cortical endoplasmic reticulum (2)
Aspect: cellular component
Evidence codes: IBA biological aspect of ancestor; IDA direct assay

Genes annotated directly (8):
- RTNLB13 (Reticulan like protein B13): located in, IDA PMID:20424177
- AT2G24330 (integral membrane metal-binding family protein (DUF2296)): is active in, IBA
- BTI1 (VIRB2-interacting protein 1): located in, IDA PMID:20424177
- BTI3 (VIRB2-interacting protein 3): located in, IDA PMID:20424177
- RTNLB3 (Reticulan like protein B3): located in, IDA PMID:20424177
- BTI2 (VIRB2-interacting protein 2): located in, IDA PMID:20424177
- AT1G33230 (TMPIT-like protein): located in, IDA PMID:42048697
- AT4G31080 (integral membrane metal-binding family protein (DUF2296)): is active in, IBA

Further genes annotated to more specific terms (2):
- MIZ1 (MIZU-KUSSEI-like protein (Protein of unknown function, DUF617))
- SYTA (synaptotagmin A)
